# synapse assembly involved in innervation

Organism: Bos taurus
Source: Gene Ontology annotations
Aspect: biological process
Evidence codes: IBA biological aspect of ancestor

The assembly of a synapse within a target tissue in which a nerve is invading.

Genes annotated directly (1):
- FBXO45 (F-box protein 45): involved in, IBA

Identifier: GO:0060386
Synonyms: synapse biogenesis involved in innervation; synaptogenesis involved in innervation
Parent terms: is a synapse assembly; part of innervation
